enterobactin transmembrane transporter activity
Aspergillus nidulans FGSC A4, Gene Ontology annotations

Enables the directed movement of the siderochrome enterochelin, a cyclic trimer of 2, 3 dihydroxybenzoylserine from one side of a membrane to the other.

Identifier: GO:0042931
Synonyms: enterochelin transporter activity
Parent terms: is a siderophore-iron transmembrane transporter activity
Aspect: molecular function
Evidence codes: IDA direct assay; IMP mutant phenotype

Genes annotated directly (1):
- mirA: enables, IDA PMID:12487628; IMP PMID:12487628
